# PMC6859500-mmc5.xlsx-Common Down TAS T TAS-92 Common Downregulated Elements In TAS And TGF-b TAS

Organism: Homo sapiens
Source: Enrichr library Rummagene signatures
Set type: gene sets mined from supplementary tables of open-access papers
Resource: https://rummagene.com/

Labelled down (85):
DLX5 FFAR4 FAM43A TNXB ATP8A1 EYA2 GRIK2 BMP7 IVL EXOC3L4 ERBB4 GAS2L2 TNNI2 GLI2 PLCE1 SEMA5A SEMA6D MAFA ACOXL KRTAP5-7 ZNF506 FLRT3 IL1RAPL2 KCNK10 MUC16
NAP1L3 GAST KLHL29 ZNF486 BMPER PAPLN LY6D SFMBT2 LRRC24 RTN4RL1 MT2A GDF6 ADAMTSL4 FOXE1 UPK2 CNTN4 APCDD1 BCAS1 SUSD4 TNXA SPON2 DAPK1 PCDH9 MSLN HTRA1
CACNG4 ZNF735 MROH7 NTN5 SLITRK6 GABRP MTSS1 KRTAP5-10 ZNF722 MCF2L APC2 IGSF9B PRKAG3 PLEKHA6 MT1X EN1 HS3ST6 POLN KLK13 ZNF679 TMEM59L CRIP1 LAMA4 DSG4 WNT11
DLX6 PALM POU2F3 PRAP1 KCP TP53I11 CCBE1 LUZP2 KRTAP5-2 TNS1

Study: PMC6859500
